Hypothetical Network for Drug Addiction Mus musculus WP1246
Mus musculus, Enrichr library WikiPathways 2016

Set type: genes taking part in a curated pathway
Resource: http://www.wikipathways.org/index.php/Download_Pathways

Genes (30):
Acta1, Adcy1, Adcy8, Camk2b, Camk4, Creb1, Drd1, Drd2, Drd4, Gria1, Gria2, Gria3, Gria4, Grin1, Grin2a, Grin2b, Grin2c, Grin2d, Grm1, Grm5, Krit1, Map2k1, Map2k2, Mapk1, Mapk3,
Ppa1, Prkaca, Prkce, Terf2ip, Zhx2
